GO term: negative regulation of long-chain fatty acid import across plasma membrane
Species: Rattus norvegicus
Database: Gene Ontology annotations
Description: Any process that decreases the rate, frequency or extent of plasma membrane long-chain fatty acid transport. Plasma membrane long-chain fatty acid transport is the directed movement of long-chain fatty acids across the plasma membrane.
Identifier: GO:0010748
Synonyms: negative regulation of plasma membrane long-chain fatty acid transport
Parent terms: is a regulation of long-chain fatty acid import across plasma membrane; is a negative regulation of transmembrane transport; is a negative regulation of long-chain fatty acid import into cell
Regulates: negatively regulates long-chain fatty acid import across plasma membrane
Aspect: biological process
Evidence codes: IEA electronic annotation; ISO sequence orthology

Genes annotated directly (4):
- Akt1 (AKT serine/threonine kinase 1): involved in, ISO
- Irs2 (insulin receptor substrate 2): involved in, IEA; ISO
- Akt2 (AKT serine/threonine kinase 2): involved in, ISO
- Thbs1 (thrombospondin 1): involved in, IEA; ISO
